Organism: Homo sapiens
Source: Enrichr library Rare Diseases AutoRIF ARCHS4 Predictions
Set type: genes associated with a disease
Resource: https://amp.pharm.mssm.edu/geneshot/

Genes (200):
A1CF A2M ABCC2 ABCG5 ABCG8 ACSL5 ADH1C ADH6 AGFG2 AGT AHSG AKR7A3 ALB ALDH4A1 ALDOB AMBP AMN ANG ANGPTL3 ANPEP AOC1 APOA2 APOA5 APOB APOC3
APOC4-APOC2 APOH APOM ARHGEF16 ASGR1 ASGR2 ATRN B3GNT3 BPIFB2 BTNL3 C1orf115 C2 C2orf72 C4A C4BPA C4B_2 C8A C8B CARD10 CBLC CCL15-CCL14 CDH17 CDHR2 CDHR5 CDX1
CDX2 CEACAM1 CES2 CFB CFI CLCA1 CLRN3 CP CPB2 CREB3L3 CTNND1 CYP2C18 CYP2C9 CYP4F12 CYP4F2 DGAT1 DPEP1 DQX1 ENTPD5 ENTPD8 EPCAM EPS8L2 EPS8L3 ERBB3 F11
F2 F5 F7 FABP1 FCGBP FGA FGB FGFR4 FGG FGL1 FMO5 FTCD FUT3 G6PC1 GBA3 GJB1 GLUD1 GLYCTK GMDS GNA11 GPA33 GPC3 GUCA2A GUCY2C HGD
HKDC1 HNF4A HP HPN HSD11B2 IGFBP1 IL13RA1 IL22RA1 ISX ITIH1 ITIH2 ITIH3 ITIH4 KHK KHNYN KRT20 LAD1 LGALS4 LRP5 MAT1A MBL2 MEP1A MGAT4B MISP MLXIPL
MOGAT2 MOGS MST1 MST1P2 MST1R MTND4P20 MTTP MUC13 MUC3A MYO1A MYO1D MYO5B NHERF4 NOMO1 NOP9 NR1H4 NR1I2 ORM1 ORM2 OTC PAH PCK1 PCK2 PHGR1 PLCB3
PLG PLS1 POR PRAP1 PROC PRODH2 PRR15L PTPRH RAB17 RNF128 RP11-407N17.3 RP11-903H12.5 RPS6KA3 RRBP1 SDC1 SDCBP2 SEC16B SELENOP SEMA4G SERINC2 SERPINA1 SERPINA11 SERPINA3 SERPINA5 SERPINA7
SERPIND1 SERPINF2 SLC17A4 SLC23A1 SLC28A1 SLC2A2 SLC38A3 SLC39A14 SLC39A5 SLC5A1 SLC5A9 SLC6A19 SMLR1 ST14 TF TM4SF5 TMBIM1 TRIM15 TSPAN8 UGT2A3 UGT2B10 UGT2B7 VIL1 VTN XPNPEP2

Set: Florid papillomatosis of the nipple
